# DNA-3'-diphospho-5'-guanosine diphosphatase activity

Organism: Mus musculus
Source: Gene Ontology annotations
Aspect: molecular function
Evidence codes: IEA electronic annotation; ISS sequence or structural similarity

Catalysis of the reaction: a 3'-end 2'-deoxyribonucleotide-3'-diphospho-5'-guanosine-DNA + H2O = a 3'-end 2'-deoxyribonucleotide 3'-phosphate-DNA + GMP + 2 H+.

Genes annotated directly (1):
- Aptx (aprataxin): enables, IEA; ISS

Identifier: GO:0120108
Synonyms: DNA-3'pp5'G guanylate hydrolase
Parent terms: is a pyrophosphatase activity
